# PMC10328386-DataSheet 1.pdf-1-MAP3K13 MAP3K13

Organism: Homo sapiens
Source: Enrichr library Rummagene kinases
Set type: gene sets mined from supplementary tables of open-access papers
Resource: https://rummagene.com/

Genes (39):
MDC1 MET MPO MUTYH MYOD1 NEGR1 NOTCH1 NTRK1 NUP93 OR52N5 PDCD1 PDPK1 PDPK2P PIK3R3 POU2F2 PRDM1 PRKDC PTPRT RAC1 RARA RECQL4 RPP30 SDHA SELP SETD2
SIX1 SLC4A5 SOCS1 SOX9 STX2 TCF7L2 TET2 TIMM17A TP53BP1 TRAF3 USP9X VTCN1 XRCC5 ZRANB3

Study: PMC10328386
